Organism: Homo sapiens
Source: miEAA, NPInter precursor

microRNAs (2):
- hsa-mir-150
- hsa-mir-320a

microRNA set: C1orf61
